Conjugated Hyperbilirubinemia
Homo sapiens, Enrichr library GeDiPNet 2023

Set type: genes associated with a disease
Resource: http://gedipnet.bicnirrh.res.in/

Genes (20):
ABCB11 ABCC2 ATP8B1 GLRX5 GPC1 IL12A IL12RB1 IRF5 MMEL1 POU2AF1 SLC17A5 SLC2A1 SLCO1B1 SLCO1B3 SPIB TFAM TNFSF15 TNPO3 VIPAS39 VPS33B
